# nucleus (part 2 of 2)

Organism: Homo sapiens
Source: Harmonizome dataset COMPARTMENTS Experimental Protein Localization Evidence Scores
Set type: cellular component
Association: protein-cellular component associations by integrating evidence from experimental studies
Measurement: association by data aggregation

A membrane-bounded organelle of eukaryotic cells in which chromosomes are housed and replicated. In most cells, the nucleus contains all of the cell's chromosomes except the organellar chromosomes, and is the site of RNA synthesis and processing. In some species, or in specialized cell types, RNA metabolism or DNA replication may be absent. (Gene Ontology, GO_0005634)

Genes, continued:
UCHL1, UCHL3, ZNF404, ZNF407, PRELID1, FAM171B, PPP6R3, SETD1A, SETD1B, SIAE, LRMDA, HNRNPH3, DPH6, DCAF13, DCAF10, PAPSS1, TXN, TRMT10C, UROS, RPRD2, KLHL23, POLI, C2CD2L, SGMS1, PRC1,
ZNF641, AFG2B, ZNF394, ZNF397, POPDC3, SPIN4, SPIN3, IFT57, DDAH1, CRELD1, GALNT6, KIF17, KIF11, NLRP2, PSEN2, WDR26, WDR25, KIF1B, CRYBG2, LOXL2, LAS1L, SLC25A22, POGLUT3, ABHD18, PSTPIP2,
POFUT1, SNX16, SNX15, ICAM5, R3HCC1, CTDSPL, SMTN, TMEM87A, ZNF619, MAP4K1, MAP4K3, NRG2, PSAT1, SLFN5, RBM15B, MSRB1, OTX1, ZFC3H1, STAG2, STAG1, STN1, EEF1B2, BRAP, LCA5L, NELFB,
IRX1, CLEC2D, IQSEC1, GPRASP2, XPO1, XPO6, XPOT, DBNDD2, NFRKB, BMERB1, OPHN1, SLIT2, QTRT2, PDE8B, MED1, MED4, TCF4, TCF3, PPP5C, MDN1, AMPD3, UTP18, TET1, RUSF1, TEDC2,
TMEM52B, PRDX6, PITX1, AXIN1, CSTB, CD38, ZFR, R3HDM1, ACADS, ACADM, SUCO, NFE2, ZC2HC1C, FAM199X, DEF8, ALDH1A3, CD22, EYA3, MAFK, GPRC5B, RCN2, KMT5C, SMC4, OGFOD3, RASGRF1,
ZNF480, ZNF484, ZNF487, TRAF1, TRAF3, TRAF6, ESD, METTL16, METTL14, NPR2, TMEM184B, TMEM184C, POLR1B, POLR1C, POLR1D, POLE2, HOXB9, HOXB6, DYRK2, NR2F1, ELL3, ELL2, DCTPP1, DHRS7, DHRS4,
DHRS1, NABP2, OSBPL11, CFAP68, EN1, ENG, FBRS, SET, SUGP2, ELMOD3, FEM1B, METTL21A, PFKFB2, PPP4R1, MAP3K9, MAP3K2, MAP3K3, MAP3K7, MAP3K4, SMCO4, SETD9, SETD6, PSRC1, ABRACL, WAC,
WAS, GALK2, FARSB, STRN, NTMT1, SECISBP2, CCDC83, CCDC86, ZNF567, ZNF566, FAM161B, STYXL1, TOP2B, TOP2A, FGF5, FGF3, FGF2, CMSS1, OLFML2A, SGCG, SGCB, SNRNP70, XYLB, DGKZ, IDH3G,
DGKH, DGKI, DGKD, DGKE, ZNF169, ZNF160, IQCB1, LHX1, RHEB, FLOT2, COL2A1, ARID5A, MEAK7, EXOC3, ANK2, CENPF, SSH1, CENPV, CENPT, MIF4GD, TRIB2, TRIB3, DHX34, DHX37, CABIN1,
ZNF768, ZNF766, EZH1, EZH2, BOLA1, NDUFB5, NDUFB4, STAP1, ANKRD45, ANKRD44, KANSL3, KANSL1, SENP7, RBM39, MDFI, CARD19, ZNF30, UPP2, CYBRD1, SPAG1, POFUT4, POFUT3, GAD1, MTHFD2L, DNHD1,
DSCAM, SPRING1, C12orf43, NOPCHAP1, CFAP58, PRDM1, NPDC1, HIC1, RXRA, NBEAL1, ZNF263, TSNAX, FTSJ3, TIMM29, FBN2, ZBTB26, MIR3124, GMPPA, RAD50, ILRUN, RNF38, INTS1, MYL5, XTBD1, MPP3,
PALS1, MPP4, PPRC1, VPS50, PHF5A, DNAAF5, CLEC16A, PLXNA1, PBDC1, MAP2K3, MAP2K6, MAP2K5, BORA, CSNK2A1, KDM5A, DEMA1, IFT122, ETV3, ETV7, ETV6, IKZF5, WIZ, CACYBP, BRPF3, SPR,
SP4, FBXL17, FAM169A, SDK2, THSD4, RETREG3, ZC3H15, MTCL1, PRELID2, BEGAIN, XPA, ATG4C, ATG4A, HMG20A, DPYSL2, CFLAR, RSPH1, LARP4B, RAC1, GARIN1A, CLCN7, DNAJA2, UTRN, MRPL23, MRPL28,
RNF130, RAPH1, TSHZ3, GID8, MYO1D, MYO1C, BCR, CTPS2, CEP57, NEMF, LGALS1, NMB, MYO10, LPGAT1, ILKAP, TAX1BP1, ZFAND6, ZFAND5, ZFAND3, LGTN, SLC39A10, EIF1AD, SMAD4, MICAL2, MTURN,
TERF2, RASSF4, CHD3, CHD2, CHD4, TTC5, TTC4, TTC3, CAPG, MPG, PRDM10, RMI1, REPIN1, SBF2, LMBRD2, PSTK, PHPT1, NOVA1, CFAP263, PPP1R7, PPP1R2, ACAT2, TPCN2, CMTR2, ERC1,
CDK19, CDK12, CDK17, FAM216A, MMP24, B3GNT5, TSFM, DAAM2, FAXC, CSKMT, PTK6, PRKAA1, ITGB3BP, ATG16L2, DDX23, ZNF155, MTNAP1, NCBP3, INSYN1, CCDC32, LBX2, PTCD3, GNAL, GET3, FST,
METTL25B, GPRIN1, C1D, C1R, COQ3, TPX2, GPR107, SMDT1, RNF8, RNF7, RNF5, SIRAL2, ARRDC1-AS1, RAPGEFL1, KHDRBS2, CBY2, HIPK1, LEMD2, LARP1, LARP4, LARP7, CDKN1B, CDKN1A, SLC35B4, PELP1,
S100A3, S100A2, LONRF3, SINHCAF, ANKRD11, ADAT1, URB2, SEC24C, SEC24B, COPZ1, RUVBL2, NUDCD1, GMNN, ZNF341, ZNF346, NUDT13, NUDT18, NUDT19, STX2, STX5, STX6, RPS3A, PHYKPL, TBC1D22A, TMEM143,
KIF2B, ENSA, KIF24, KIF23, KIF22, TASOR, TASOR2, CCDC38, CCDC34, PDZK1, TIPIN, PLK1, C8orf74, POLQ, PCGF1, MAGED2, ATP8B2, STC1, ZBTB38, ZBTB33, ZBTB37, SMC1A, TRIM42, TRIM41, NRDC,
NES, AURKAIP1, PFDN1, PFDN2, MON2, HMGN5, HMGN2, EFTUD2, ACT, CPSF7, TTLL9, HYCC2, CCNE1, GCC2, PSME3IP1, MCC, FERMT1, ZNF354A, SAXO6, MDM2, SGO1, BMAL2, NOC4L, PKN2, CSNK1D,
EHBP1L1, ADAMTS20, GLIS3, USP13, UQCC5, SMIM8, SREBF2, ZNF320, MTA3, SLC28A3, GPR183, DIMT1, POLR3GL, PARP10, PARP11, ZNF451, RPS6KA4, RPS6KA5, GANAB, SPNS1, ACTL7A, HEXD, CA13, RAB23, RAB26,
UBA7, PPP2R3A, NQO2, ARRDC2, KIAA0930, RABGAP1L, ELK3, ELK1, ELK4, C1orf21, COX10, FBXW7, RHPN2, TUB, TOR1A, TOR1B, CHCHD1, CANT1, INIP, PNKP, TDRKH, KAT5, KAT7, RPUSD1, ZNF613,
ZNF614, SLC3A2, TRMO, RDH14, ASPRV1, NALCN, ZSCAN25, WDR55, MBTPS2, MACIR, MFSD6, USP53, ZNF518B, TGFBRAP1, B3GALNT2, TACC1, TACC2, JDP2, ZNF557, ZNF551, ADRM1, RPL26L1, RPL34, ATF5, ATF4,
ATF3, GPI, PPWD1, MDFIC, STK4, SNRNP25, ANKS6, SENP8, SENP6, SENP2, SENP1, BHLHE40, GFPT1, ECHDC3, SLC2A13, TRA2A, BRMS1L, DNTTIP1, MYORG, CD2BP2, KATNA1, ADAMTSL1, HSBP1L1, IRS1, AMD1,
FGFR2, DCTD, THRSP, GCKR, NAA10, UBE2C, UBE2Z, UBE2S, UBE2T, BIRC3, EIF6, ANKRD16, ANKRD12, ADGB, SUSD1, HAUS7, HAUS2, TNFAIP6, DTX3L, SDCBP, CSE1L, MARCKSL1, UNC45A, ARHGEF11, ARHGEF12,
SCAF1, RBM7, RBM3, COA4, COA6, CA6, UFC1, CYLD, ZNF185, ZNF181, ZNF180, ZNF236, ZNF235, TGFB1, MTERF3, VRK1, CRYL1, NR2C2, HSPH1, SLC23A3, GIMAP8, MYOM3, FBXO5, FBXO7, FBXO8,
MYEF2, CORO1C, MIDN, HECTD2, HECTD4, FLII, KCNMB3, SIRT2, SIRT1, SIRT7, KDM6A, MFAP3, MFAP1, GYPA, SNAP25, SNAP23, LITAF, SNAP29, SFXN5, CCT8, CCT4, CCT5, STAG3, SWI5, CIITA,
ASPN, ATN1, LRRC2, TOB1, TNIP2, LBP, LBR, ACIN1, TSEN15, SNX7, SNX5, ORAI3, FABP7, FANCD2, MED15, MED16, MED18, HMGA1, SLC30A5, EML1, SH3BGRL2, COPRS, FNDC7, OLFM2, RPL13A,
BCL7C, BCL7B, APEX1, KMT2A, RPP38, RO60, TCHHL1, RPP30, FDPS, DENND5B, TNC, LRG1, PML, MLST8, CEP152, CHGA, NCBP1, NCBP2, PROCA1, CBLB, ZNF44, PNISR, LILRB5, NOL8, NOL6,
OLIG2, OLIG3, YLPM1, C6orf52, DLD, NUDT2, MEF2B, MEF2A, LCORL, CFAP20, SLC16A3, ARHGAP39, TTN, SLC15A1, SLC15A4, SLBP, HIF1A, ABCF3, ABCF2, PJA1, PRKAB2, PRKAB1, PAX8, LRCH4, LRCH1,
LRCH2, MBD3L1, PDE7B, ZNF106, RCSD1, PEX19, PEX10, PEX14, CALN1, CBARP, C19orf25, RNF41, DCUN1D1, DCUN1D3, DCUN1D5, IL17RD, IL17RA, RPS19BP1, CCDC149, CCDC148, MT-ATP8, FAM3A, OSBPL8, OSBPL3, OSBPL7,
ERMP1, CCBE1, ATPAF1, LARS2, ZNF75A, PSMC1, PSMC3, PSMC4, PSMC5, CDKN2B, WT1, EHHADH, PID1, GSKIP, TIAM2, GFOD2, GFOD1, KATNAL1, ATG10, ATG13, ATG14, FRMD8, VSTM2L, GSTM2, GSTM3,
RCHY1, MCM5, DUSP14, DUSP16, DUSP10, MCM9, EPC2, IFT25, CFAP276, DRC2, CCDC61, CCDC62, APLF, SLC25A43, SLC25A45, OTULINL, ANKEF1, PDZD8, CABLES2, SBNO2, SBNO1, RNF166, RNF169, ZBTB40, ZBTB41,
ZBTB43, ZBTB44, ZBTB48, TREX1, MRPL52, MRPL53, IQCE, DSTYK, NF2, ATXN7, ATXN2, ATXN1, MICALL1, PEAR1, EEFSEC, KPTN, CCNB3, BICC1, PCBD1, MDH2, PDRG1, EMC10, CASP3, CASP8, AKT1,
AKT3, SRP19, NCF2, UNC13B, OSGIN2, OSGIN1, HROB, MAP7D3, MAP7D2, CRACDL, IRAK4, SMARCD1, SOX17, PDLIM5, ZDHHC5, CAPNS1, CDC123, DYNC2I1, GPR156, PPFIA3, KPNB1, RTN2, IER5, SLU7, ZNF462,
HUWE1, PKP2, PKP1, BUD23, MIR4273, MBLAC2, ATXN7L2, RAB1A, BORCS7, CATSPERQ, LSM7, TPBG, MYRF, MIIP, RPAP1, NAXE, TMTC1, CPNE3, SCO2, ZNF668, ZNF669, OSBP, SYDE1, MCEE, PDIA5,
TSG101, ATE1, C4orf46, CXXC5, FIP1L1, HOMER2, THAP2, THAP3, THAP5, THAP6, THAP7, C3orf52, SCMH1, LACC1, TXNDC9, TXNDC2, TENT5A, PRMT9, PRMT7, PRMT5, DHDH, DHX57, NUP50, PRICKLE1, PRICKLE3,
PRICKLE4, CCNJL, VEZT, HAVCR2, CREBL2, SMAP2, CYTIP, TMEM120B, THAP10, THAP11, NEK11, TYW2, FLYWCH2, TRIM33, TRIM35, ADM, KALRN, JUNB, JUND, ATP5MJ, ASPDH, PTX3, ADISSP, N4BP1, N4BP2,
HEATR4, HEATR3, HEATR1, FUCA2, IKBKE, DYRK1A, IMPA1, PLAGL2, METRNL, MTDH, SERPINA10, H1-10, SDR9C7, H1-0, FIGNL1, COBL, ALOX12, COQ8B, ADCK1, PRPF39, ZNF207, ZNF205, SIK3, DUS3L, RAB9A,
CUTC, TRO, TSPOAP1, POM121C, LRRC8D, LRRC8A, ARFGAP2, BMF, NPM3, NEK1, AP5S1, VWA5B2, VTA1, PUS7L, BNIP2, NAB1, SKIDA1, WDR83, AJUBA, USP28, DEPDC1B, USP21, ADAMTS6, CCSER2, ARHGEF3,
RFESD, C1orf52, C1orf50, PGBD1, ECSIT, SUPT6H, DOP1A, ZNF500, ZNF503, NUAK1, NUAK2, KEAP1, TSLIG1, POLA2, POLA1, FBRSL1, MEGF9, ARK2N, ZBTB5, ZBTB4, GLCCI1, SLC6A9, SLC6A8, MAPRE1, MAPRE2,
NR1H4, OBI1, RNF216, MED28, MED21, MED20, MED27, SEPTIN5, SEPTIN7, SEPTIN3, SEPTIN2, TRIAP1, PARP8, PARP2, STAM2, ZCCHC9, ZCCHC2, TUT7, ARID3A, NECAB2, NECAB1, RAE1, NELL2, BTN3A3, ZNF740,
ZNF749, YTHDC1, GCLM, GRHL1, GCLC, WIPI2, NYAP2, ATP6V1D, ATP6V1F, ATP6V1A, DTL, RBM11, RBM19, ZNF18, ZNF16, RRN3, NFE2L2, H2BW2, P3H1, ARAP2, ZC3H11A, CYB5R2, CYB5R1, MLLT10, BCAR1,
CYB5R5, SOX2, SOX4, LURAP1L, INHBB, MIMS1, STAU2, OSBPL1A, CRTC1, CRTC3, SDHAF3, SDHAF4, SMARCAD1, PRTFDC1, NUSAP1, PCOLCE2, NR1H3, BAZ1B, ABCC8, ABCC9, ABCC4, GOLGA3, GOLGA4, ZZEF1, PTMS,
MRPL58, TRAP1, ZNF282, ZNF281, RCOR3, ELF1, ELF2, ELF4, MICOS13, SLFN11, CFL2, SLFN13, PLEKHG2, AIP, RNF17, RNF10, CAMK4, STK40, COL4A1, MCM10, LRGUK, SIX4, SIX1, RETSAT, KDM3B,
EIF2B4, EIF2B5, MAB21L4, IFT140, TMEM144, RTKN2, FAM32A, ZMAT1, ZMAT5, PSMA6, MBNL1, HABP4, NDRG2, NDRG3, NDRG4, SRSF5, SRSF4, SRSF1, SRSF3, SRSF9, CLNS1A, ZNF580, ZNF582, TIPARP, ZNF589,
FHIP2A, ZNF329, SRM, EIF2AK1, TIMCC, PIGG, PIGL, PIGO, NEMP1, PIGQ, PIGR, PIGX, NTRK3, SAP18, SWT1, NHP2, TMA7, TALDO1, CRY1, MLH1, WEE2, AKAP5, AKAP7, AKAP9, UCK1,
PHRF1, FSIP1, DNAJC6, DNAJC7, DNAJC2, RNF157, SPAG17, CDK5RAP3, NEO1, GUK1, TCP11L2, ANGPT4, TAOK2, SLC22A14, NSMCE1, SERGEF, TANC1, SHC1, SMPDL3A, TRANK1, PKNOX1, PKNOX2, MED13L, VPS41, GMEB2,
RRP36, SZRD1, BLMH, KLF17, GBE1, NDUFS2, ZRANB1, ATP9A, PCOLCE, NKX3-2, DNMT3B, SNRPC, ZDHHC16, ESPL1, DDX49, ZNF174, ZNF175, DDX43, PTER, DDX47, DDX46, PTEN, ELAVL1, LSM14B, HINT3,
MOSPD3, PLEKHO2, E2F4, ZDBF2, SNORA25, IZUMO4, ARFGAP1, RMC1, IFI27L2, ZNF436, TXLNA, FEZ2, ATP6AP2, ACOT9, ACOT7, RBBP9, RBBP8, RBM34, RBBP5, RBBP4, MIER2, TENT4A, LRBA, PPP2R5C, LCMT1,
THUMPD3, PXDNL, AFDN, MLLT1, MLLT3, SYNJ1, OAS3, CDC6, CDC7, TMEM98, TMEM97, KLHL38, PEX3, GNAI2, ACHE, RPS11, PLCXD2, TSSC4, EIPR1, RRAGC, PTPRC, PTPRA, IFT27, RNASEH1, DMP1,
RC3H2, ZFP28, DYNC2I2, EIF4A3, KCNC4, TLE1, ABITRAM, TFPT, RIMOC1, FAAP20, LTBP1, CRAT, LRWD1, MBD1, MBD3, REXO2, REXO4, SLC25A12, CCDC12, ZNF280D, STAR, COX6B2, CLDN2, IRF1, IRF8,
SNX20, SNX27, RUNDC1, TRIM68, TRIM65, TRIM66, TRIT1, NRF1, LCAT, PPP1R42, PARK7, NXPE3, DMTF1, VIRMA, WASL, INO80E, INO80C, CCNG1, CCNG2, GCAT, PDE9A, DAO, DAP, LRP12, BICD2,
BBS7, AGL, PPP4C, ZSWIM1, MAX, ERI3, COL1A1, HMCN1, UTP23, CTH, RAB11FIP3, RAB11FIP2, CD47, FAR2, PAK5, PAK2, NUBP2, GAS1, SH3PXD2B, CHPF2, LYSMD1, SMARCA2, SMARCA4, FYN, UNK,
CUL9, CUL7, CUL1, CUL2, C11orf24, ANXA11, MRPL4, MRPL3, MRPL1, RTKN, CD79B, CBLN3, CERT1, GFUS, IDO1, CATSPER2, CIAPIN1, PA2G4, TMA16, NR1I3, ULBP3, UQCC1, UQCC3, HOXC8, HOXC5,
RBMX2, POLR2G, POLR2C, POLR2B, POLR2I, ITFG2, PEX39, MSX1, SIN3B, SUMO1, TMCO6, MIB1, UACA, ZIC1, ING1, SGK1, ZNF638, PRSS12, MEX3B, UBLCP1, MTMR4, MTMR3, TACSTD2, DEPDC1, DEPDC7,
SCYL3, STXBP1, STXBP3, STXBP4, ENY2, ICE1, CDK6, CDK7, CDK9, SUPT3H, PRKCD, SGSM2, MUL1, PPIL4, CCDC97, CCDC91, ZNF570, ZNF576, SETDB1, SETDB2, TOMM34, GPATCH8, RPL13, RPL18, RPL19,
PDZK1IP1, TOP3A, ILK, RABEP2, RB1CC1, GSE1, CGREF1, BRSK1, TLR4, TFE3, UBXN1, PLEKHA1, TFEC, BLTP1, ECI2, ECI1, SYVN1, SSBP2, BCL10, AMZ2, ZNF776, ZNF773, L1CAM, SPRTN, MYH11,
LEF1, MTFMT, NAA38, ATAD2B, PGF, PDE1C, SLC45A3, CGNL1, EID2, SF3A2, TIFA, ZNF25, ZNF24, ZNF20, ZNF22, BBS10, RNPEP, RANBP9, TSPO, ARNT, HDGFL3, PODXL, CAPRIN2, CCNT2, GAREM1,
RUNX2, SLC9A5, SLC9A1, ESR2, EARS2, TBX3, A2M, HNRNPA2B1, COG3, COG2, PCBP2, NHSL1, COP1, TRMT6, TRMT5, SEMA3A, ZNF251, ZNF250, ZNF256, C1QTNF6, CREB3L4, PLPP6, IWS1, PRR14, FAAP24,
C19orf47, TIMM13, RNF26, TAF8, CNOT1, MYO6, EAPP, SLC12A1, SLC12A8, LRRCC1, CCDC127, CCDC126, CCDC125, ITPRID1, STK24, DTYMK, KDM4A, CRACR2A, PSME1, MTFR1L, GRHPR, ZMYND8, NARS2, NUP42, MIS18BP1,
NOP16, TIMM21, CDS1, CDKN2C, THG1L, ZNF512B, GSS, ATP2B1, PPME1, CTNNBL1, HSF2BP, AASDHPPT, NFATC3, SORL1, POLD1, POLD2, POLD3, DLC1, NUB1, ID2, ID3, ID1, GLI3, GLI1, ORC5,
ORC2, ORC1, DMKN, C2CD2, BARX2, SH2B3, SASH1, ALKBH5, ESRP2, CHLSN, MRPL34, THOC3, THOC2, THOC7, THOC6, THOC5, RNF103, RECQL5, RECQL4, GTSF1, GON7, NLK, PHLDB1, PHLDB3, MTMR10,
BBX, POR, RBM41, RBM45, PPM1F, PPM1E, PPM1B, PPM1L, CHEK1, GINS1, GINS4, ADPRM, ADI1, C3, RMND5A, SH3D19, AP3B1, AP3B2, PPP1CB, SANBR, SOCS5, SOCS4, SOCS7, IL1R2, ABHD15,
ARPC3, ERCC6L2, LAP3, RTL6, HIVEP1, HIVEP2, EOGT, STPG1, PGRMC2, PGRMC1, CMAS, SAMD10, ARHGAP17, ARHGAP15, ARHGAP10, STARD7, ARHGAP18, PTRHD1, TEDC1, DDX17, ZNF124, VWCE, ARFIP2, DNAL4, DNAL1,
ARMC12, CSTF2T, TERB2, GTF2E1, GTF2E2, MSH2, MGLL, COPA, COPE, RAI14, PNPLA4, PNPLA8, PHTF2, CCDC102A, HNRNPLL, FOXK2, TMEM117, SLC35A5, ABCB11, RBPMS, TOX4, TOX2, FYTTD1, TNPO1, METTL1,
METTL5, HCFC2, HCFC1, ASZ1, MINDY1, MINDY2, ZNF688, ZNF687, NCAPD2, CCDC88C, SRGAP1, SRGAP2, DLK1, SMC3, SMC6, RCC1L, GRIPAP1, LTV1, TTC7B, HNF1B, HNF1A, PTK2B, MKLN1, TXNRD3, DUSP18,
CRYBG1, FAM107B, IQGAP1, IQGAP3, ZG16B, PCMTD1, POU2F3, POU2F1, RNF187, RNF181, ZBTB20, ZBTB21, ZBTB25, KIFAP3, SYT17, MBIP, STRN4, STRN3, MVB12A, COL13A1, GPSM2, INTS14, STAC2, ANAPC15, MYC,
TRMT1L, SPC24, TBC1D8, TBC1D2, MRPS31, HSPA12B, SNUPN, FRMD4A, FRMD4B, LSM10, LSM11, PRPF38A, GATA2, GATA3, CCND1, CCND2, TAF13, TAF1A, ABR, TEP1, TEX261, TEX264, VSIG4, SH3BP2, CYB5D2,
MAPK7, BCO2, PAF1, DTD1, AATF, MFSD8, ABHD14B, MAGI1, GPBP1L1, SMTNL2, ZNF267, LY6K, TYW1, SPATA24, SCAMP2, TSPAN2, TSPAN8, TSPAN9, ZNF446, ZNF449, L3MBTL2, SERAC1, BUD31, XKR4, HSP90AA1,
SCP2, HJURP, DOK4, ARMC9, ODAD2, ARMC3, ACTL6A, RANGRF, HSPA4, CEP83, TTK, SFT2D1, DAP3, TMEM192, FOXC1, SHROOM3, MIOX, SRPK1, SRPK2, RPN1, ASB9, DMAC2, TMEM42, ZNF606, ZNF608,
PRPF40B, GPCPD1, SEPHS2, PRELID3B, DLST, PAXX, SNAPIN, PAPOLG, ZSCAN32, ZSCAN31, WDR62, ASRGL1, SKIC8, TONSL, USP48, RPL26, RPL21, ATG7, ZUP1, MISO1, C3orf38, ACYP2, ACSL5, AP1AR, NEURL4,
DECR1, COMMD9, COMMD2, ZMYM2, ZMYM4, ANO1, ANO2, CHUK, ASH2L, RGMB, APOBEC3A, LPIN1, SLC1A1, SLC1A3, RSPH4A, MCUB, CCNL1, ATRIP, GTF2IRD1, TRNAU1AP, TAF9B, SF3B5, RLIM, EDRF1, ADD1,
CWC22, C9orf40, FMO3, CASZ1, JADE3, JADE2, JADE1, SHQ1, LSM3, TSEN2, STX10, STX17, STX16, MOSPD1, DPP8, HS1BP3, CEP164, BCAN, BCAM, CWF19L1, CWF19L2, DUSP6, RBL1, RBL2, MTF1,
UFL1, CNP, SP110, ACTA2, ZNF197, ZNF195, ZNF222, HOXC11, PLN, OTUD3, HTRA2, PEA15, BNC2, CRAMP1, RAD18, LINS1, TNNC1, LDB1, SPRY3, QTGAL, MYH6, MYH7, VGLL3, CADM4, VGLL4,
SATB2, PIP5K1C, PIP5K1A, PHF12, GPR34, SUGT1, SCEL, PTPDC1, NADK, PUS10, CTDSPL2, DIP2B, AHCYL2, STUB1, CAPN7, CAPN5, PRRC2C, CDV3, GRAMD2B, GRAMD2A, ZNF521, ZNF527, ZNF526, ZNF524, ZNF529,
C1GALT1, PIM1, GORAB, FKBP4, FKBP5, MAN2C1, LAT, ETAA1, RCAN3, BEND2, YAP1, TUBGCP5, KIF13A, TGDS, HPSE, ARID1B, YIPF1, YIPF6, SUDS3, LRRC75A, YPEL5, MRTFA, SAPCD2, HAT1, RRS1,
RPL10A, KY, USP5, KRABD5, LINGO2, PRPSAP2, NIN, MYO5B, FAM13B, FAM13C, DARS2, STAT4, STAT3, STAT1, BMPR1B, MT3, ALDOC, ZNF79, ZNF71, ZNF77, ZNF74, LNPK, ELFN2, FZR1, BET1L,
BTBD9, BTBD6, NOM1, SPATS2, NFIB, ACAP3, SELENOT, NFIC, SELENOM, SELENOK, SELP
